Organism: Homo sapiens
Source: miEAA, miRTarBase mature

microRNAs (44):
- hsa-miR-6808-5p
- hsa-miR-6785-5p
- hsa-miR-4521
- hsa-miR-7160-5p
- hsa-miR-6884-5p
- hsa-miR-4695-5p
- hsa-miR-510-3p
- hsa-miR-6832-5p
- hsa-miR-4701-5p
- hsa-miR-6883-5p
- hsa-miR-30b-3p
- hsa-miR-4649-3p
- hsa-miR-4428
- hsa-miR-4728-5p
- hsa-miR-588
- hsa-miR-485-5p
- hsa-miR-6893-5p
- hsa-miR-548s
- hsa-miR-6779-5p
- hsa-miR-7106-5p
- hsa-miR-3689a-3p
- hsa-miR-149-3p
- hsa-miR-6500-3p
- hsa-miR-4435
- hsa-miR-3192-5p
- hsa-miR-940
- hsa-miR-3689b-3p
- hsa-miR-6780a-5p
- hsa-miR-665
- hsa-miR-6823-5p
- hsa-miR-3173-3p
- hsa-miR-34b-3p
- hsa-miR-411-5p
- hsa-miR-4524b-3p
- hsa-miR-1827
- hsa-miR-6799-5p
- hsa-miR-6891-5p
- hsa-miR-4524a-3p
- hsa-miR-3689c
- hsa-miR-3614-5p
- hsa-miR-4722-5p
- hsa-miR-1273h-5p
- hsa-miR-3187-3p
- hsa-miR-4738-3p

microRNA set: GPKOW
